# Roundabout signaling pathway

Organism: Canis lupus familiaris
Source: Gene Ontology annotations
Aspect: biological process
Evidence codes: IEA electronic annotation; ISS sequence or structural similarity

The series of molecular signals initiated by a SLIT protein binding to a Roundabout (ROBO) family receptor on the surface of a target cell, and ending with the regulation of a downstream cellular process, e.g. transcription.

Genes annotated directly (4):
- MYO9B (myosin IXB): involved in, IEA
- RHOA (ras homolog family member A): involved in, ISS
- ROBO1 (roundabout guidance receptor 1): involved in, IEA
- SLIT3 (slit guidance ligand 3): involved in, IEA

Identifier: GO:0035385
Synonyms: ROBO signaling pathway; ROBO/SLIT signaling pathway; Roundabout signalling pathway
Parent terms: is a cell surface receptor signaling pathway
